decreased myocardial fiber number
Mus musculus, Mouse Genome Informatics, Mammalian Phenotype annotations of single-gene genotypes

decreased number of the terminally differentiated, non-proliferative, cardiac muscle fibers, the multinucleated muscle cells of the heart

Identifier: MP:0004567
Synonyms: decreased adult cardiomyocyte number; decreased myocardial fibre number; reduced adult cardiomyocyte number; reduced myocardial fiber number; reduced myocardial fibre number
Parent terms: is a abnormal myocardial fiber morphology

Genes whose perturbation gives this phenotype (12):
- Calr (calreticulin): Calr<tm1Mlk>/Calr<tm1Mlk> PMID:17112388
- Cap2 (cyclase associated actin cytoskeleton regulatory protein 2): Cap2<tm1e(EUCOMM)Wtsi>/Cap2<tm1e(EUCOMM)Wtsi> PMID:22945801
- Clu (clusterin): Clu<tm1Jakh>/Clu<tm1Jakh> PMID:11067863
- Des (desmin): Des<tm1Ltho>/Des<tm1Ltho> PMID:9281443
- Gas2l3 (growth arrest-specific 2 like 3): Gas2l3<tm1d(EUCOMM)Hmgu>/Gas2l3<tm1d(EUCOMM)Hmgu> PMID:28698371
- Gata5 (GATA binding protein 5): Gata5<tm1.2Nemr>/Gata5<tm1.2Nemr> PMID:21633169
- Hsd17b7 (hydroxysteroid (17-beta) dehydrogenase 7): Hsd17b7<tm1Mpo>/Hsd17b7<tm1Mpo> PMID:20185768
- Lmna (lamin A): Lmna<tm2Stw>/Lmna<tm2Stw> PMID:12748643
- Scn5a (sodium channel, voltage-gated, type V, alpha): Scn5a<tm1Agrc>/Scn5a<tm1Agrc> PMID:11972032
- Terc (telomerase RNA component): Terc<tm1Rdp>/Terc<tm1Rdp> PMID:12505991
- Tgfbr3 (transforming growth factor, beta receptor III): Tgfbr3<tm1Stv>/Tgfbr3<tm1Stv> PMID:12773577
- Vcl (vinculin): Vcl<tm1Eda>/Vcl<tm1Eda> PMID:9486805
